organophosphate ester transport
Mus musculus, Gene Ontology annotations

The directed movement of organophosphate esters into, out of or within a cell, or between cells, by means of some agent such as a transporter or pore. Organophosphate esters are small organic molecules containing phosphate ester bonds.

Identifier: GO:0015748
Parent terms: is a transport
Child terms with annotated genes: nucleotide transport (43); hexose phosphate transport (5); phosphoenolpyruvate transport (1); nucleotide-sugar transmembrane transport (14); glycerol-3-phosphate transmembrane transport (1); coenzyme A transport (3); phospholipid transport (114); fatty-acyl-CoA transport (3); thiamine pyrophosphate transmembrane transport (2)
Aspect: biological process
Evidence codes: IEA electronic annotation

Genes annotated directly (2):
- Atp2a1 (ATPase, Ca++ transporting, cardiac muscle, fast twitch 1): involved in, IEA
- Slc35e3 (solute carrier family 35, member E3): involved in, IEA

Further genes annotated to more specific terms (179):
Abca1, Abca12, Abca3, Abca4, Abca7, Abcb1a, Abcb1b, Abcb4, Abcc1, Abcc4, Abcc5, Abcc6, Abcd1, Abcg1, Abcg8, Adcy10, Ank, Ano3, Ano4, Ano5, Ano6, Ano7, Ano9, Apoa1, Apoa2,
Apoa4, Apoa5, Apoc1, Apoc2, Apoc3, Apoe, Atg9a, Atg9b, Atp10a, Atp10b, Atp11a, Atp11b, Atp11c, Atp8a1, Atp8a2, Atp8b1, Atp8b2, Atp8b3, Atp8b4, Atp8b5, Atp9a, Atp9b, Bltp1, Calhm1, Calhm2,
Calhm3, Calhm6, Cd47, Cdc50a, Cdc50b, Cdc50c, Clptm1l, Cptp, Epg5, Esyt1, Etnppl, G6pc1, G6pc3, Gja1, Gjb1, Gltp, Gltpd2, Gprasp3, Kcnn4, Ldlr, Lrrc8a, Lrrc8b, Lrrc8c, Lrrc8e, Mfsd2a,
Mttp, Nme4, Osbp, Osbpl10, Osbpl11, Osbpl2, Osbpl5, Osbpl6, Osbpl8, Osbpl9, P2rx7, Panx1, Pctp, Pitpna, Pitpnb, Pitpnc1, Pitpnm1, Pitpnm2, Pitpnm3, Pla2g10, Plekha8, Plscr1, Plscr1l1, Plscr2, Plscr3,
Plscr4, Plscr5, Pltp, Prelid1, Prelid2, Prelid3a, Prelid3b, Scarb1, Scarb2, Scp2, Serinc2, Serinc3, Serinc5, Shoc2, Slc17a9, Slc19a1, Slc25a16, Slc25a17, Slc25a19, Slc25a23, Slc25a24, Slc25a25, Slc25a31, Slc25a32, Slc25a33,
Slc25a35, Slc25a36, Slc25a4, Slc25a41, Slc25a42, Slc25a47, Slc25a5, Slc25a51, Slc25a53, Slc25a54, Slc33a1, Slc35a1, Slc35a2, Slc35a3, Slc35a4, Slc35a5, Slc35b1, Slc35b2, Slc35b3, Slc35b4, Slc35c1, Slc35d1, Slc35d2, Slc35d3, Slc35g3,
Slc35h1, Slc37a1, Slc37a2, Slc37a4, Slc44a4, Slc46a2, Slc4a1, Slc66a2, Spns1, Stard7, Stxbp1, Syt1, Tmem41b, Tmem63b, Tnfaip8l3, Triap1, Trpc5, Vapa, Vapb, Vat1, Vdac2, Vmp1, Vps13a, Vps13c, Xkr4,
Xkr6, Xkr7, Xkr8, Xkr9
